Cell type: Eosinophils
Species: Mus musculus
Database: PanglaoDB
Organ: Immune system
Germ layer: Mesoderm

Canonical markers (24):
- Prg3 (proteoglycan 3)
- C3ar1 (complement component 3a receptor 1)
- C5ar1 (complement component 5a receptor 1)
- Ccl11 (C-C motif chemokine ligand 11)
- Ccl5 (C-C motif chemokine ligand 5)
- Ccr1 (C-C motif chemokine receptor 1)
- Ccr3 (C-C motif chemokine receptor 3)
- Cd244a (CD244 molecule A)
- Cd69 (CD69 antigen)
- Cpa3 (carboxypeptidase A3, mast cell)
- Csf2 (colony stimulating factor 2 (granulocyte-macrophage))
- Cxcr3 (C-X-C motif chemokine receptor 3)
- Ear1 (eosinophil-associated, ribonuclease A family, member 1)
- Epx (eosinophil peroxidase)
- Fut4 (fucosyltransferase 4)
- Il5 (interleukin 5)
- Il5ra (interleukin 5 receptor, alpha)
- Ltc4s (leukotriene C4 synthase)
- Ear2 (eosinophil-associated, ribonuclease A family, member 2)
- Pglyrp1 (peptidoglycan recognition protein 1)
- Prg2 (proteoglycan 2, bone marrow)
- Ptgdr2 (prostaglandin D2 receptor 2)
- S100a9 (S100 calcium binding protein A9 (calgranulin B))
- Siglecf (sialic acid binding Ig-like lectin F)

Other markers (1):
Ikzf2
